Disease: Charcot-Marie-Tooth disease recessive intermediate C
Species: Caenorhabditis elegans
Database: Alliance of Genome Resources disease annotations
Description: A Charcot-Marie-Tooth disease intermediate type that has material basis in homozygous or compound heterozygous mutation in the PLEKHG5 gene on chromosome 1p36.
Identifier: DOID:0110198
Synonyms: autosomal recessive intermediate Charcot-Marie-Tooth disease type C; CHARCOT-MARIE-TOOTH NEUROPATHY, RECESSIVE INTERMEDIATE C; CMTRIC; RI-CMTC; RI-CMT type C
Parent terms: is a Charcot-Marie-Tooth disease intermediate type; is a autosomal recessive disease
Evidence codes: IEA electronic annotation

Associated genes (1):
- rhgf-2 (DH domain-containing protein): implicated via orthology, IEA based on PLEKHG5 (Hsa)
